Organism: Homo sapiens
Source: TFLink, small- and large-scale evidence (part 2 of 4)

Targets, continued:
EFCC1, EFEMP2, EFHB, EFHC1, EFHC2, EFHD1, EFHD2, EFL1, EFNA1, EFNA3, EFNA4, EFNA5, EFNB1, EFNB2, EFNB3, EFR3A, EFR3B, EFTUD2, EGF, EGFLAM, EGFR, EGLN1, EGLN2, EGLN3, EGR1,
EGR2, EGR3, EGR4, EHBP1, EHBP1L1, EHD1, EHD2, EHD3, EHF, EHHADH, EHMT1, EHMT2, EI24, EID1, EID2, EID2B, EID3, EIF1, EIF1AD, EIF1AX, EIF1AY, EIF1B, EIF2A, EIF2AK1, EIF2AK2,
EIF2AK3, EIF2AK4, EIF2B1, EIF2B2, EIF2B3, EIF2B4, EIF2B5, EIF2D, EIF2S1, EIF2S2, EIF2S3, EIF3A, EIF3B, EIF3D, EIF3E, EIF3F, EIF3G, EIF3H, EIF3I, EIF3J, EIF3K, EIF3L, EIF3M, EIF4A1, EIF4A2,
EIF4A3, EIF4B, EIF4E, EIF4E1B, EIF4E2, EIF4E3, EIF4EBP1, EIF4EBP2, EIF4EBP3, EIF4ENIF1, EIF4G1, EIF4G2, EIF4G3, EIF4H, EIF5, EIF5A, EIF5A2, EIF5B, EIF6, EIPR1, ELAC1, ELAC2, ELANE, ELAPOR1, ELAPOR2,
ELAVL1, ELAVL3, ELAVL4, ELF1, ELF2, ELF3, ELF4, ELF5, ELFN2, ELK1, ELK3, ELK4, ELL, ELL2, ELL3, ELMO1, ELMO2, ELMO3, ELMOD1, ELMOD2, ELMOD3, ELN, ELOA, ELOA2, ELOB,
ELOC, ELOF1, ELOVL1, ELOVL2, ELOVL3, ELOVL4, ELOVL5, ELOVL6, ELOVL7, ELP1, ELP2, ELP3, ELP4, ELP5, ELP6, EMB, EMC1, EMC10, EMC2, EMC3, EMC4, EMC6, EMC7, EMC8, EMC9,
EMD, EME1, EME2, EMG1, EMID1, EMILIN2, EML1, EML2, EML3, EML4, EML5, EML6, EMP1, EMP3, EMSY, EMX1, EMX2, ENAH, ENAM, ENC1, ENDOD1, ENDOG, ENDOU, ENDOV, ENG,
ENGASE, ENHO, ENKD1, ENKUR, ENO1, ENO2, ENO3, ENOPH1, ENOSF1, ENOX1, ENOX2, ENPP2, ENPP3, ENPP4, ENPP5, ENPP6, ENSA, ENTHD1, ENTPD1, ENTPD2, ENTPD3, ENTPD4, ENTPD5, ENTPD6, ENTPD7,
ENTR1, ENTREP2, ENTREP3, ENY2, EOGT, EOLA1, EOMES, EP300, EP400, EP400P1, EPAS1, EPB41, EPB41L1, EPB41L2, EPB41L3, EPB41L4A, EPB41L4B, EPB41L5, EPB42, EPC1, EPC2, EPCAM, EPDR1, EPG5, EPHA1,
EPHA10, EPHA3, EPHA4, EPHA8, EPHB1, EPHB2, EPHB3, EPHB6, EPHX1, EPHX2, EPHX4, EPM2A, EPM2AIP1, EPN1, EPN2, EPOP, EPOR, EPRS1, EPS15, EPS15L1, EPS8, EPS8L1, EPS8L2, EPS8L3, EPSTI1,
EPYC, ERAL1, ERAP1, ERAP2, ERBB2, ERBB3, ERBIN, ERC1, ERC2, ERCC1, ERCC2, ERCC3, ERCC4, ERCC5, ERCC6, ERCC6L, ERCC6L2, ERCC8, EREG, ERF, ERFL, ERG28, ERGIC1, ERGIC2, ERGIC3,
ERH, ERI1, ERI2, ERI3, ERICH1, ERICH3, ERICH4, ERICH5, ERICH6, ERICH6B, ERLEC1, ERLIN1, ERLIN2, ERMAP, ERMARD, ERMN, ERMP1, ERN1, ERO1A, ERO1B, ERP29, ERP44, ERRFI1, ERV3-1, ERVFRD-1,
ERVK3-1, ESAM, ESCO1, ESCO2, ESD, ESF1, ESM1, ESPL1, ESPN, ESPNL, ESR1, ESR2, ESRP1, ESRP2, ESRRA, ESRRG, ESS2, ESX1, ESYT1, ESYT2, ESYT3, ETAA1, ETF1, ETFA, ETFB,
ETFBKMT, ETFDH, ETFRF1, ETNK1, ETNK2, ETNPPL, ETS1, ETS2, ETV1, ETV2, ETV3, ETV4, ETV5, ETV6, ETV7, EVA1A, EVA1C, EVI2A, EVI2B, EVI5, EVI5L, EVL, EVPL, EVX1, EVX2,
EWSR1, EXD1, EXD2, EXD3, EXO1, EXO5, EXOC1, EXOC2, EXOC3, EXOC3L1, EXOC3L4, EXOC4, EXOC5, EXOC6, EXOC6B, EXOC7, EXOC8, EXOG, EXOSC1, EXOSC10, EXOSC2, EXOSC3, EXOSC4, EXOSC5, EXOSC6,
EXOSC7, EXOSC8, EXOSC9, EXT1, EXT2, EXTL2, EXTL3, EYA1, EYA2, EYA3, EYA4, EYS, EZH1, EZH2, EZHIP, EZR, F11R, F12, F2R, F2RL1, F2RL3, F3, F5, F7, F8,
FA2H, FAABTP, FAAH, FAAH2, FAAP100, FAAP20, FAAP24, FABP3, FABP5, FADD, FADS1, FADS2, FADS3, FADS6, FAF1, FAF2, FAH, FAHD1, FAHD2A, FAIM, FAIM2, FAM107B, FAM110A, FAM110B, FAM110D,
FAM111A, FAM111B, FAM114A1, FAM114A2, FAM117A, FAM117B, FAM120A, FAM120A2P, FAM120AOS, FAM120B, FAM120C, FAM124B, FAM131A, FAM131B, FAM131C, FAM133A, FAM133B, FAM135A, FAM13A, FAM13B, FAM149B1, FAM151B, FAM156A, FAM161A, FAM161B,
FAM162A, FAM162B, FAM163A, FAM167A, FAM167B, FAM168A, FAM168B, FAM169A, FAM171A1, FAM171A2, FAM174A, FAM174B, FAM174C, FAM177A1, FAM177B, FAM178B, FAM180B, FAM182B, FAM184A, FAM185A, FAM186B, FAM187A, FAM193A, FAM193B, FAM194C,
FAM199X, FAM204A, FAM20A, FAM20B, FAM20C, FAM216A, FAM217A, FAM217B, FAM218A, FAM219A, FAM219B, FAM220A, FAM221A, FAM221B, FAM222A, FAM222B, FAM227A, FAM227B, FAM228B, FAM229A, FAM229B, FAM234A, FAM234B, FAM237A, FAM237B,
FAM241A, FAM241B, FAM24B, FAM32A, FAM3A, FAM3C, FAM43A, FAM47E, FAM50A, FAM50B, FAM53A, FAM53B, FAM53C, FAM76A, FAM76B, FAM78A, FAM78B, FAM81A, FAM86C1P, FAM89A, FAM89B, FAM8A1, FAM91A1, FAM9B, FAM9C,
FAN1, FANCA, FANCB, FANCC, FANCD2, FANCD2OS, FANCE, FANCG, FANCI, FANCL, FANCM, FANK1, FAP, FAR1, FAR2, FARP1, FARP2, FARS2, FARSA, FAS, FASLG, FASN, FASTK, FASTKD1, FASTKD2,
FASTKD3, FASTKD4, FASTKD5, FAT1, FAT2, FAT3, FAT4, FAU, FAXC, FAXDC2, FBF1, FBH1, FBL, FBLN1, FBLN7, FBN1, FBN2, FBP1, FBRS, FBRSL1, FBXL12, FBXL13, FBXL14, FBXL15, FBXL16,
FBXL17, FBXL18, FBXL19, FBXL2, FBXL20, FBXL22, FBXL3, FBXL4, FBXL5, FBXL6, FBXL8, FBXL9P, FBXO10, FBXO11, FBXO15, FBXO16, FBXO17, FBXO2, FBXO21, FBXO22, FBXO24, FBXO25, FBXO27, FBXO28, FBXO3,
FBXO30, FBXO31, FBXO32, FBXO33, FBXO34, FBXO36, FBXO38, FBXO39, FBXO4, FBXO41, FBXO42, FBXO43, FBXO44, FBXO45, FBXO46, FBXO47, FBXO48, FBXO5, FBXO6, FBXO7, FBXO8, FBXO9, FBXW11, FBXW2, FBXW4,
FBXW5, FBXW7, FBXW8, FBXW9, FCER2, FCF1, FCGR1A, FCGR3A, FCGRT, FCHO1, FCHO2, FCHSD1, FCHSD2, FCMR, FCRL1, FCRL3, FCRL4, FCRL6, FCRLB, FCSK, FDFT1, FDPS, FDX1, FDX2, FDXACB1,
FDXR, FECH, FEM1A, FEM1B, FEN1, FER, FERMT2, FERMT3, FERRY3, FES, FEZ1, FEZ2, FEZF1, FFAR3, FGA, FGD3, FGD4, FGD6, FGF11, FGF12, FGF13, FGF14, FGF16, FGF17, FGF18,
FGF20, FGF22, FGF4, FGF5, FGF7, FGF8, FGF9, FGFBP2, FGFBP3, FGFR1, FGFR1OP2, FGFR2, FGFR3, FGFR4, FGFRL1, FGGY, FGL1, FGL2, FGR, FH, FHAD1, FHIP1A, FHIP1B, FHIP2A, FHIP2B,
FHIT, FHL1, FHL2, FHOD1, FHOD3, FIBCD1, FIBP, FICD, FIG4, FIGLA, FIGN, FIGNL1, FILIP1, FILIP1L, FIMP1, FIP1L1, FIRRM, FIS1, FITM2, FIZ1, FJX1, FKBP10, FKBP11, FKBP14, FKBP15,
FKBP1A, FKBP1B, FKBP2, FKBP3, FKBP4, FKBP5, FKBP7, FKBP8, FKBPL, FKRP, FKSG62, FKTN, FLACC1, FLAD1, FLCN, FLI1, FLII, FLNA, FLNB, FLNC, FLOT1, FLOT2, FLRT2, FLT1, FLT3,
FLT3LG, FLT4, FLVCR1, FLVCR2, FLYWCH1, FLYWCH2, FMC1, FMN1, FMN2, FMNL1, FMNL2, FMNL3, FMO1, FMO2, FMO4, FMO5, FMR1, FN1, FN3KRP, FNBP1, FNBP1L, FNBP4, FNDC10, FNDC11, FNDC3A,
FNDC3B, FNDC4, FNDC5, FNDC8, FNDC9, FNIP1, FNIP2, FNTA, FNTB, FOCAD, FOLH1, FOLR3, FOS, FOSB, FOSL1, FOSL2, FOXA1, FOXA2, FOXA3, FOXD3, FOXE1, FOXF1, FOXG1, FOXJ1, FOXJ2,
FOXJ3, FOXK1, FOXK2, FOXL1, FOXL2, FOXL2NB, FOXM1, FOXN2, FOXN3, FOXN4, FOXO1, FOXO3, FOXO4, FOXO6, FOXP1, FOXP2, FOXP3, FOXP4, FOXRED1, FOXRED2, FPGS, FPGT, FRA10AC1, FRAS1, FRAT1,
FRAT2, FREM2, FREM3, FREY1, FRG1, FRMD4A, FRMD4B, FRMD5, FRMD6, FRMD8, FRMPD1, FRMPD2, FRMPD4, FRRS1, FRS2, FRS3, FRY, FRYL, FSAF1, FSBP, FSCN1, FSCN3, FSD1, FSD1L, FSHR,
FSIP1, FSIP2, FST, FSTL3, FTCD, FTCDNL1, FTH1, FTL, FTO, FTSJ1, FTSJ3, FUBP1, FUBP3, FUCA1, FUCA2, FUNDC1, FUNDC2, FUOM, FURIN, FUS, FUT4, FUT7, FUT8, FUZ, FXN,
FXR1, FXR2, FXYD1, FXYD2, FXYD3, FXYD5, FXYD6, FXYD7, FYB1, FYB2, FYCO1, FYN, FYRD1, FYTTD1, FZD1, FZD3, FZD4, FZD5, FZD6, FZD7, FZD8, FZD9, FZR1, G0S2, G2E3,
G3BP1, G3BP2, G6PC3, G6PD, GAA, GAB1, GAB2, GAB3, GAB4, GABARAP, GABARAPL1, GABARAPL2, GABBR1, GABBR2, GABPA, GABPB1, GABPB2, GABRA4, GABRB1, GABRB2, GABRD, GABRG3, GABRP, GAD1, GADD45A,
GADD45B, GADD45G, GADD45GIP1, GAK, GAL, GAL3ST2, GAL3ST3, GAL3ST4, GALC, GALE, GALK1, GALK2, GALM, GALNS, GALNT1, GALNT10, GALNT11, GALNT12, GALNT14, GALNT15, GALNT16, GALNT18, GALNT2, GALNT3, GALNT4,
GALNT6, GALNT7, GALNT8, GALR1, GALT, GAMT, GAN, GANAB, GANC, GAPDH, GAPVD1, GAR1, GAREM1, GAREM2, GARIN3, GARIN5A, GARNL3, GARRE1, GARS1, GART, GAS1, GAS2, GAS2L1, GAS2L3, GAS6,
GAS7, GASK1A, GASK1B, GATA2, GATA3, GATA5, GATAD1, GATAD2A, GATAD2B, GATB, GATC, GATD1, GATD3B, GATM, GBA1, GBA2, GBF1, GBGT1, GBP1, GBP2, GBP3, GBP4, GBP5, GBX1, GBX2,
GCA, GCAT, GCC1, GCC2, GCDH, GCFC2, GCGR, GCH1, GCHFR, GCK, GCLC, GCLM, GCM2, GCN1, GCNT1, GCNT2, GCSAM, GCSH, GDA, GDAP1, GDAP1L1, GDAP2, GDE1, GDF15, GDF5,
GDF7, GDF9, GDI1, GDI2, GDNF, GDPD1, GDPD4, GDPD5, GDPGP1, GEM, GEMIN2, GEMIN4, GEMIN5, GEMIN6, GEMIN7, GEMIN8, GEN1, GET1, GET4, GFAP, GFER, GFI1, GFI1B, GFM1, GFM2,
GFOD1, GFOD2, GFPT1, GFPT2, GFRA1, GFRA2, GFRA3, GFRA4, GFUS, GGA1, GGA2, GGA3, GGACT, GGCT, GGCX, GGH, GGN, GGNBP2, GGPS1, GGT1, GGT6, GGT7, GGTLC1, GH1, GHDC,
GHITM, GHRHR, GHRL, GID4, GID8, GIGYF2, GIMAP1, GIMAP1-GIMAP5, GIMAP2, GIMAP4, GIMAP5, GIMAP6, GIMAP7, GIMAP8, GIN1, GINM1, GINS1, GINS2, GINS3, GINS4, GIPC1, GIPC2, GIPR, GIT1, GIT2,
GJA1, GJA10, GJA3, GJB2, GJB3, GJB6, GJC2, GJC3, GJD3, GK, GK5, GKAP1, GKN2, GLA, GLB1, GLB1L, GLB1L2, GLB1L3, GLCCI1, GLCE, GLDC, GLDN, GLE1, GLG1, GLI1,
GLI2, GLI4, GLIPR1, GLIPR1L1, GLIPR1L2, GLIPR2, GLIS1, GLIS2, GLIS3, GLMN, GLMP, GLO1, GLOD4, GLP1R, GLRA1, GLRA3, GLRX, GLRX2, GLRX3, GLRX5, GLS, GLS2, GLT8D1, GLT8D2, GLTP,
GLUD1, GLUD2, GLUL, GLYATL1, GLYATL3, GLYCTK, GLYR1, GM2A, GMCL1, GMDS, GMEB1, GMEB2, GMFB, GMFG, GMIP, GMNC, GMNN, GMPPA, GMPPB, GMPR, GMPR2, GMPS, GNA11, GNA12, GNA13,
GNA14, GNAI1, GNAI2, GNAI3, GNAL, GNAO1, GNAQ, GNAS, GNAT2, GNAZ, GNB1, GNB1L, GNB2, GNB3, GNB4, GNB5, GNE, GNG2, GNG3, GNG5, GNG7, GNG8, GNGT2, GNL1, GNL2,
GNL3, GNL3L, GNMT, GNPAT, GNPDA1, GNPDA2, GNPNAT1, GNPTAB, GNPTG, GNS, GOLGA1, GOLGA2, GOLGA3, GOLGA4, GOLGA5, GOLGA7, GOLGA7B, GOLGA8A, GOLGA8B, GOLGA8M, GOLGB1, GOLIM4, GOLM1, GOLM2, GOLPH3,
GOLPH3L, GOLT1B, GON4L, GON7, GOPC, GORAB, GORASP1, GORASP2, GOSR1, GOSR2, GOT1, GOT2, GP1BB, GP5, GP9, GPA33, GPAA1, GPALPP1, GPAM, GPANK1, GPAT3, GPAT4, GPATCH1, GPATCH11, GPATCH2,
GPATCH2L, GPATCH3, GPATCH4, GPATCH8, GPBAR1, GPBP1, GPBP1L1, GPC1, GPC2, GPCPD1, GPD1, GPD1L, GPD2, GPER1, GPHB5, GPHN, GPHRA, GPHRB, GPI, GPKOW, GPLD1, GPM6A, GPM6B, GPN1, GPN2,
GPN3, GPNMB, GPR107, GPR108, GPR132, GPR135, GPR137, GPR137B, GPR137C, GPR141, GPR146, GPR148, GPR150, GPR155, GPR156, GPR157, GPR158, GPR160, GPR161, GPR162, GPR17, GPR171, GPR174, GPR176, GPR18,
GPR180, GPR183, GPR19, GPR21, GPR27, GPR3, GPR33, GPR35, GPR37, GPR55, GPR63, GPR65, GPR68, GPR82, GPR84, GPR85, GPR87, GPRASP1, GPRASP3, GPRC5A, GPRC5B, GPRC5C, GPRIN1, GPRIN2, GPRIN3,
GPS1, GPS2, GPSM1, GPSM2, GPSM3, GPT, GPT2, GPX1, GPX4, GPX5, GPX7, GPX8, GRAMD1A, GRAMD1B, GRAMD1C, GRAMD2B, GRAMD4, GRAP2, GRB10, GRB14, GRB2, GREB1L, GREM1, GREM2, GRHL1,
GRHL3, GRHPR, GRIA2, GRID1, GRID2, GRID2IP, GRIFIN, GRIK2, GRIK4, GRIK5, GRIN1, GRIN2A, GRIN2B, GRIN2C, GRIN3B, GRINA, GRIP1, GRIPAP1, GRK2, GRK3, GRK4, GRK5, GRK6, GRM1, GRM2,
GRM4, GRM5, GRM6, GRM8, GRN, GRP, GRPEL1, GRPEL2, GRSF1, GRWD1, GSAP, GSC2, GSDMA, GSDMB, GSDMD, GSDME, GSE1, GSG1L, GSK3A, GSK3B, GSKIP, GSN, GSPT1, GSPT2, GSR,
GSS, GSTA4, GSTCD, GSTK1, GSTM3, GSTM4, GSTO1, GSTO2, GSTP1, GSTZ1, GSX1, GSX2, GTF2A1, GTF2A2, GTF2B, GTF2E1, GTF2E2, GTF2F1, GTF2F2, GTF2H1, GTF2H2C, GTF2H3, GTF2H4, GTF2H5, GTF2I,
GTF2IRD1, GTF2IRD2B, GTF3A, GTF3C1, GTF3C2, GTF3C3, GTF3C4, GTF3C5, GTF3C6, GTPBP1, GTPBP10, GTPBP2, GTPBP3, GTPBP4, GTPBP6, GTPBP8, GTSE1, GTSF1L, GUCD1, GUCY1A1, GUCY1B1, GUF1, GUK1, GUSB, GVQW3,
GXYLT1, GYG1, GYPA, GYPC, GYS1, GZF1, GZMA, GZMB, GZMH, GZMK, GZMM, H1-0, H1-1, H1-10, H1-2, H1-3, H1-4, H1-5, H2AC11, H2AC12, H2AC14, H2AC18, H2AC20, H2AC21, H2AC25,
H2AC4, H2AC6, H2AC7, H2AJ, H2AX, H2AZ1, H2AZ2, H2BC11, H2BC12, H2BC13, H2BC14, H2BC15, H2BC17, H2BC18, H2BC21, H2BC26, H2BC3, H2BC4, H2BC5, H2BC9, H3-3A, H3C1, H4C1, H6PD, HAAO,
HABP4, HACD2, HACD3, HACD4, HACE1, HACL1, HACL2, HADH, HADHA, HADHB, HAGH, HAGHL, HAL, HAND2, HAP1, HAPLN1, HAPLN3, HAPSTR1, HARBI1, HARS1, HARS2, HAS2, HAS3, HASPIN, HAT1,
HAUS1, HAUS2, HAUS3, HAUS4, HAUS5, HAUS6, HAUS7, HAUS8, HAVCR1, HAVCR2, HAX1, HBB, HBEGF, HBG1, HBP1, HBS1L, HCCS, HCFC1, HCFC1R1, HCFC2, HCK, HCLS1, HCN3, HCN4, HCRTR1,
HCST, HDAC1, HDAC10, HDAC11, HDAC2, HDAC3, HDAC4, HDAC5, HDAC6, HDAC7, HDAC8, HDAC9, HDDC2, HDDC3, HDGF, HDGFL2, HDGFL3, HDHD2, HDHD3, HDHD5, HDIP1, HDLBP, HEATR1, HEATR3, HEATR4,
HEATR5A, HEATR5B, HEATR6, HEBP1, HEBP2, HECA, HECTD1, HECTD2, HECTD3, HECTD4, HECW1, HECW2, HEG1, HELB, HELLS, HELQ, HELZ, HELZ2, HEMK1, HEMK2, HENMT1, HERC1, HERC3, HERC4, HERC5,
HERC6, HERPUD1, HERPUD2, HES1, HES2, HES5, HES6, HESX1, HEXA, HEXB, HEXD, HEXIM1, HEXIM2, HEY1, HEY2, HEYL, HFE, HFM1, HGD, HGFAC, HGH1, HGS, HGSNAT, HHAT, HHEX,
HHIPL1, HHLA2, HIBADH, HIBCH, HIC1, HID1, HIF1A, HIF1AN, HIF3A, HIGD1A, HIGD2A, HIGD2B, HIKESHI, HILPDA, HINFP, HINT1, HINT2, HINT3, HIP1, HIP1R, HIPK1, HIPK2, HIPK3, HIRA, HIRIP3,
HIVEP1, HIVEP2, HIVEP3, HJURP, HJV, HK1, HK2, HLA-A, HLA-B, HLA-C, HLA-DMA, HLA-DMB, HLA-DOA, HLA-DPA1, HLA-DPB1, HLA-DQA1, HLA-F, HLCS, HLF, HLTF, HM13, HMBOX1, HMBS, HMCES, HMG20A,
HMG20B, HMGA1, HMGA2, HMGB1, HMGB2, HMGCL, HMGCR, HMGCS1, HMGN1, HMGN2, HMGN3, HMGN4, HMGN5, HMGXB3, HMGXB4, HMHB1, HMMR, HMOX1, HMOX2, HMSD, HMX2, HNF1A, HNF1B, HNF4G, HNRNPA0,
HNRNPA1, HNRNPA1L2, HNRNPA2B1, HNRNPA3, HNRNPAB, HNRNPC, HNRNPD, HNRNPDL, HNRNPF, HNRNPH1, HNRNPH2, HNRNPH3, HNRNPK, HNRNPL, HNRNPLL, HNRNPM, HNRNPR, HNRNPU, HNRNPUL1, HNRNPUL2, HNRNPUL2-BSCL2, HOATZ, HOMER1, HOMER2, HOMER3,
HOMEZ, HOOK1, HOOK2, HOOK3, HOPX, HORMAD1, HORMAD2, HOXA1, HOXA11, HOXA13, HOXA3, HOXA4, HOXA6, HOXA9, HOXB2, HOXB3, HOXB5, HOXB7, HOXB8, HOXC10, HOXC4, HOXC5, HOXC9, HOXD1, HOXD11,
HOXD12, HOXD3, HOXD8, HOXD9, HP1BP3, HPCA, HPCAL1, HPCAL4, HPD, HPDL, HPF1, HPGD, HPN, HPR, HPRT1, HPS1, HPS3, HPS4, HPS5, HPS6, HPSE, HPX, HR, HRAS, HRC,
HRH2, HRH4, HRK, HROB, HS1BP3, HS2ST1, HS3ST1, HS3ST3B1, HS6ST1, HSBP1, HSBP1L1, HSCB, HSD11B1, HSD11B1L, HSD11B2, HSD17B1, HSD17B10, HSD17B11, HSD17B12, HSD17B14, HSD17B4, HSD17B6, HSD17B8, HSD3B7, HSDL1,
HSDL2, HSF1, HSF2, HSF2BP, HSF4, HSF5, HSH2D, HSP90AA1, HSP90AB1, HSP90B1, HSPA12A, HSPA13, HSPA14, HSPA1A, HSPA1B, HSPA1L, HSPA2, HSPA4, HSPA4L, HSPA5, HSPA6, HSPA8, HSPA9, HSPB1, HSPB6,
HSPB9, HSPBAP1, HSPBP1, HSPD1, HSPE1, HSPE1-MOB4, HSPG2, HSPH1, HTATIP2, HTATSF1, HTD2, HTN3, HTR2B, HTR3A, HTR3B, HTR5A, HTR6, HTR7, HTRA2, HTT, HUNK, HUS1, HUWE1, HVCN1, HYAL2,
HYAL3, HYCC1, HYCC2, HYI, HYLS1, HYOU1, HYPK, IAH1, IARS1, IARS2, IBA57, IBTK, ICA1, ICA1L, ICAM1, ICAM2, ICAM3, ICAM5, ICE1, ICE2, ICMT, ICOS, ID1, ID2, ID3,
ID4, IDE, IDH1, IDH2, IDH3A, IDH3B, IDH3G, IDI1, IDNK, IDS, IDUA, IER2, IER3IP1, IER5, IER5L, IFFO1, IFFO2, IFI16, IFI27, IFI27L1, IFI27L2, IFI30, IFI35, IFI44L, IFI6,
IFIH1, IFIT1, IFIT2, IFIT3, IFIT5, IFITM1, IFITM10, IFITM2, IFITM3, IFNA16, IFNA17, IFNAR1, IFNAR2, IFNE, IFNG, IFNGR1, IFNL4, IFNLR1, IFNW1, IFRD1, IFRD2, IFT122, IFT140, IFT172, IFT20,
IFT22, IFT25, IFT27, IFT38, IFT43, IFT46, IFT52, IFT54, IFT56, IFT57, IFT70A, IFT70B, IFT74, IFT80, IFT81, IFT88, IFTAP, IGDCC3, IGDCC4, IGF1, IGF1R, IGF2BP1, IGF2BP2, IGF2BP3, IGF2R,
IGFBP2, IGFBP3, IGFBP4, IGFBP6, IGFBP7, IGFBPL1, IGFL2, IGFL4, IGFLR1, IGHD6-13, IGHJ1, IGHJ2, IGHJ3, IGHMBP2, IGHV1-18, IGHV1-46, IGHV3-16, IGHV3-23, IGHV3-64, IGHV4-4, IGLC1, IGLJ1, IGLL1, IGLV1-36, IGLV1-47,
IGLV1-51, IGLV2-14, IGLV2-33, IGLV2-8, IGLV3-19, IGLV3-9, IGLV9-49, IGSF1, IGSF11, IGSF21, IGSF22, IGSF23, IGSF3, IGSF8, IGSF9, IGSF9B, IHH, IK, IKBIP, IKBKB, IKBKE, IKBKG, IKZF1, IKZF2, IKZF3,
IKZF4, IKZF5, IL10RA, IL10RB, IL11, IL12A, IL12B, IL12RB1, IL12RB2, IL13, IL13RA2, IL15, IL15RA, IL16, IL17C, IL17D, IL17RA, IL17RB, IL17RC, IL17RD, IL18BP, IL18R1, IL18RAP, IL19, IL1R1,
IL1R2, IL1RAP, IL1RAPL2, IL1RN, IL2, IL20, IL20RA, IL21R, IL22, IL23A, IL23R, IL24, IL26, IL27, IL27RA, IL2RA, IL2RB, IL2RG, IL3, IL31, IL32, IL34, IL36R, IL3RA, IL4,
IL40, IL4I1, IL4R, IL5, IL5RA, IL6, IL6R, IL6ST, IL7, IL7R, IL9, IL9R, ILDR2, ILF2, ILF3, ILK, ILKAP, ILRUN, IMMP1L, IMMP2L, IMMT, IMP3, IMP4, IMPA1, IMPA2,
IMPACT, IMPDH1, IMPDH2, IMPG1, INAFM1, INAFM2, INAVA, INCA1, INCENP, INF2, ING1, ING2, ING3, ING4, ING5, INHBB, INIP, INKA1, INKA2, INO80, INO80B, INO80B-WBP1, INO80C, INO80D, INO80E,
INPP1, INPP4A, INPP4B, INPP5A, INPP5B, INPP5D, INPP5E, INPP5F, INPP5K, INPPL1, INSIG1, INSIG2, INSL6, INSM1, INSM2, INSR, INSRR, INSYN1, INTS1, INTS10, INTS11, INTS12, INTS13, INTS14, INTS15,
INTS2, INTS3, INTS4, INTS5, INTS6, INTS6L, INTS7, INTS8, INTS9, INTU, INVS, IP6K1, IP6K2, IPCEF1, IPMK, IPO11, IPO13, IPO4, IPO5, IPO7, IPO8, IPO9, IPPK, IQANK1, IQCB1,
IQCC, IQCE, IQCF5, IQCH, IQCK, IQGAP1, IQGAP2, IQGAP3, IQSEC1, IQUB, IRAG2, IRAK1, IRAK1BP1, IRAK2, IRAK3, IRAK4, IREB2, IRF1, IRF2, IRF2BP1, IRF2BP2, IRF2BPL, IRF3, IRF4, IRF5,
IRF6, IRF7, IRF8, IRF9, IRGM, IRGQ, IRS1, IRS2, IRX3, IRX4, IRX5, IRX6, ISCA1, ISCA2, ISCU, ISG15, ISG20, ISG20L2, ISL2, ISLR2, ISM1, ISM2, ISOC1, ISOC2, IST1,
ISY1, ISYNA1, ITCH, ITFG1, ITFG2, ITGA1, ITGA2, ITGA2B, ITGA3, ITGA4, ITGA5, ITGA6, ITGA7, ITGA9, ITGAD, ITGAE, ITGAL, ITGAM, ITGAV, ITGAX, ITGB1, ITGB1BP1, ITGB2, ITGB3, ITGB3BP,
ITGB4, ITGB5, ITGB6, ITGB7, ITGB8, ITIH3, ITIH4, ITIH5, ITK, ITLN1, ITM2A, ITM2B, ITM2C, ITPA, ITPK1, ITPKA, ITPKB, ITPKC, ITPR1, ITPR2, ITPR3, ITPRID2, ITPRIP, ITPRIPL1, ITPRIPL2,
ITSN1, ITSN2, IVD, IVNS1ABP, IWS1, IZUMO1, IZUMO4, JADE1, JADE2, JAG1, JAGN1, JAK1, JAK2, JAK3, JAKMIP1, JAKMIP2, JAM3, JAML, JARID2, JAZF1, JCAD, JCHAIN, JDP2, JKAMP, JMJD1C,
JMJD4, JMJD6, JMJD7, JMJD8, JMY, JOSD1, JOSD2, JPH1, JPH2, JPH3, JPT1, JPT2, JRK, JRKL, JSRP1, JTB, JUN, JUNB, JUND, JUP, KALRN, KANK1, KANK2, KANK3, KANSL1,
KANSL1L, KANSL2, KANSL3, KANTR, KARS1, KASH5, KAT14, KAT2A, KAT2B, KAT5, KAT6A, KAT6B, KAT7, KAT8, KATNA1, KATNAL1, KATNAL2, KATNB1, KATNBL1, KATNIP, KAZALD1, KBTBD12, KBTBD2, KBTBD3, KBTBD4,
KBTBD6, KBTBD7, KBTBD8, KCMF1, KCNA1, KCNA2, KCNA3, KCNA4, KCNA6, KCNAB1, KCNAB2, KCNAB3, KCNB1, KCNC1, KCNC2, KCNC3, KCNC4, KCND1, KCNE2, KCNE3, KCNG1, KCNG3, KCNH1, KCNH2, KCNH3,
KCNH4, KCNH8, KCNIP1, KCNIP2, KCNJ11, KCNJ14, KCNJ2, KCNJ3, KCNJ5, KCNJ5-AS1, KCNK1, KCNK12, KCNK13, KCNK15, KCNK16, KCNK3, KCNK4, KCNK5, KCNK6, KCNK9, KCNMB2, KCNMB3, KCNMB4, KCNN1, KCNN2,
KCNN3, KCNN4, KCNQ1, KCNQ2, KCNQ3, KCNQ4, KCNQ5, KCNS2, KCNS3, KCNT1, KCNT2, KCP, KCTD1, KCTD10, KCTD11, KCTD12, KCTD13, KCTD14, KCTD15, KCTD16, KCTD17, KCTD18, KCTD19, KCTD2, KCTD20,
KCTD21, KCTD3, KCTD4, KCTD5, KCTD6, KCTD7, KCTD9, KDELR1, KDELR2, KDELR3, KDF1, KDM1A, KDM1B, KDM2A, KDM2B, KDM3A, KDM3B, KDM4A, KDM4B, KDM4C, KDM4D, KDM5A, KDM5B, KDM5C, KDM5D,
KDM6A, KDM6B, KDM7A, KDM8, KDSR, KEAP1, KGD4, KHDC1, KHDC4, KHDRBS1, KHDRBS3, KHK, KHNYN, KHSRP, KIAA0040, KIAA0232, KIAA0319, KIAA0319L, KIAA0408, KIAA0513, KIAA0586, KIAA0753, KIAA0825, KIAA0930, KIAA1143,
KIAA1191, KIAA1217, KIAA1328, KIAA1549, KIAA1549L, KIAA1586, KIAA1614, KIAA1671, KIAA1958, KIAA2013, KICS2, KIDINS220, KIF11, KIF13A, KIF13B, KIF14, KIF15, KIF16B, KIF17, KIF18A, KIF18B, KIF19, KIF1A, KIF1B, KIF1C,
KIF20A, KIF20B, KIF21A, KIF21B, KIF22, KIF23, KIF26A, KIF26B, KIF27, KIF2A, KIF2C, KIF3A, KIF3B, KIF3C, KIF4A, KIF5A, KIF5B, KIF7, KIF9, KIFAP3, KIFBP, KIFC1, KIFC2, KIFC3, KIN,
KIR3DX1, KIRREL2, KIRREL3, KISS1R, KIT, KITLG, KIZ, KLC1, KLC2, KLC4, KLF10, KLF11, KLF13, KLF15, KLF16, KLF2, KLF3, KLF4, KLF5, KLF6, KLF7, KLF8, KLHDC1, KLHDC10, KLHDC2,
KLHDC3, KLHDC4, KLHDC8A, KLHDC8B, KLHDC9, KLHL10, KLHL11, KLHL12, KLHL14, KLHL17, KLHL18, KLHL2, KLHL20, KLHL21, KLHL22, KLHL23, KLHL24, KLHL25, KLHL26, KLHL27, KLHL28, KLHL29, KLHL3, KLHL32, KLHL35,
KLHL36, KLHL42, KLHL5, KLHL6, KLHL7, KLHL8, KLHL9, KLK10, KLK2, KLK8, KLK9, KLLN, KLRC2, KLRC4, KLRC4-KLRK1, KLRD1, KLRF2, KLRG1, KLRG2, KLRK1, KMO, KMT2A, KMT2B, KMT2C, KMT2D,
KMT2E, KMT5A, KMT5B, KMT5C, KNCN, KNG1, KNL1, KNOP1, KNSTRN, KNTC1, KPNA1, KPNA2, KPNA3, KPNA4, KPNA5, KPNA6, KPNB1, KPTN, KRABD2, KRABD3, KRABD4, KRABD5, KRAS, KRCC1, KREMEN1,
KRI1, KRIT1, KRR1, KRT1, KRT10, KRT10-AS1, KRT15, KRT20, KRT34, KRT38, KRT40, KRT5, KRT7, KRT71, KRT78, KRT79, KRT8, KRT85, KRTAP1-3, KRTAP1-4, KRTAP10-5, KRTAP10-9, KRTAP11-1, KRTAP12-3, KRTAP12-4,
KRTAP13-1, KRTAP16-1, KRTAP2-3, KRTAP2-4, KRTAP20-4, KRTAP21-3, KRTAP25-1, KRTAP26-1, KRTAP3-2, KRTAP5-11, KRTAP6-2, KRTAP9-8, KRTCAP2, KRTCAP3, KRTDAP, KSR1, KTI12, KTN1, KXD1, KYAT1, KYAT3, L2HGDH, L3HYPDH, L3MBTL1, L3MBTL2,
L3MBTL3, LACC1, LACTB, LACTB2, LAD1, LAG3, LAGE3, LAIR1, LAMA2, LAMA3, LAMA4, LAMA5, LAMB1, LAMB2, LAMB3, LAMB4, LAMC3, LAMP1, LAMP2, LAMP3, LAMTOR1, LAMTOR2, LAMTOR3, LAMTOR4, LAMTOR5,
LANCL1, LANCL2, LAP3, LAPTM4A, LAPTM4B, LAPTM5, LARGE1, LARGE2, LARP1, LARP1B, LARP4, LARP4B, LARP6, LARP7, LARS1, LARS2, LAS1L, LASP1, LAT, LAT2, LATS1, LATS2, LAX1, LAYN, LBH,
LBHD1, LBR, LBX2, LCA5, LCA5L, LCE5A, LCK, LCLAT1, LCMT1, LCMT2, LCN10, LCN12, LCNL1, LCOR, LCORL, LCP1, LCP2, LCT, LCTL, LDAF1, LDAH, LDB1, LDHA, LDHB, LDHD,
LDLR, LDLRAD2, LDLRAD3, LDLRAD4, LDLRAP1, LEF1, LEFTY1, LEFTY2, LEKR1, LEMD1, LEMD2, LEMD3, LENG1, LENG8, LEO1, LEPR, LEPROT, LEPROTL1, LETM1, LETM2, LETMD1, LFNG, LGALS1, LGALS16, LGALS3,
LGALS3BP, LGALS4, LGALS8, LGALS9, LGALSL, LGI1, LGI3, LGI4, LGMN, LGR4, LGR6, LHB, LHCGR, LHFPL1, LHFPL2, LHFPL4, LHFPL5, LHFPL6, LHPP, LHX1, LHX2, LHX3, LHX4, LHX6, LHX8,
LHX9, LIAS, LIAT1, LIF, LIFR, LIG1, LIG3, LIG4, LILRA5, LILRB1, LIM2, LIMA1, LIMCH1, LIMD1, LIMD2, LIME1, LIMK1, LIMK2, LIMS1, LIMS2, LIN28A, LIN28B, LIN37, LIN52, LIN54,
LIN7B, LIN7C, LIN9, LINC02693, LINC02694, LINC02914, LINGO1, LINGO2, LINS1, LIPA, LIPC, LIPE, LIPG, LIPT1, LIPT2, LITAF, LIX1, LIX1L, LKAAEAR1, LLGL1, LLGL2, LLPH, LMAN1, LMAN1L, LMAN2,
LMAN2L, LMBR1, LMBR1L, LMBRD1, LMBRD2, LMCD1, LMF1, LMF2, LMLN, LMNA, LMNB1, LMNB2, LMNTD1, LMNTD2, LMO1, LMO2, LMO4, LMO7, LMO7DN, LMTK2, LMTK3, LNP1, LNPEP, LNPK, LNX2,
LOC102723971, LOC102724159, LOC112694756, LOC400499, LOC441493, LOC645967, LOC730098, LONP1, LONP2, LONRF1, LONRF3, LOX, LOXL1, LOXL2, LOXL3, LOXL4, LPAR1, LPAR2, LPAR3, LPAR5, LPAR6, LPCAT1, LPCAT2, LPCAT3, LPCAT4,
LPGAT1, LPIN1, LPIN2, LPIN3, LPL, LPP, LPXN, LRAT, LRATD2, LRBA, LRCH1, LRCH3, LRCH4, LRCOL1, LRFN2, LRFN3, LRFN4, LRFN5, LRG1, LRGUK, LRIF1, LRIG1, LRIG2, LRIG3, LRP1,
LRP10, LRP11, LRP12, LRP2BP, LRP3, LRP5, LRP5L, LRP6, LRPAP1, LRPPRC, LRR1, LRRC1, LRRC14, LRRC2, LRRC20, LRRC23, LRRC24, LRRC27, LRRC28, LRRC32, LRRC34, LRRC36, LRRC37A3, LRRC37B, LRRC4,
LRRC40, LRRC41, LRRC42, LRRC43, LRRC45, LRRC46, LRRC47, LRRC49, LRRC4B, LRRC4C, LRRC55, LRRC56, LRRC57, LRRC58, LRRC59, LRRC61, LRRC63, LRRC66, LRRC69, LRRC7, LRRC70, LRRC71, LRRC73, LRRC74B, LRRC75A,
LRRC75B, LRRC8A, LRRC8B, LRRC8C, LRRC8D, LRRC8E, LRRC9, LRRCC1, LRRD1, LRRFIP1, LRRFIP2, LRRIQ1, LRRIQ3, LRRIQ4, LRRK1, LRRK2, LRRN1, LRRN3, LRRN4CL, LRSAM1, LRTM2, LRTOMT, LRWD1, LSAMP, LSG1,
LSM1, LSM10, LSM11, LSM12, LSM14A, LSM14B, LSM2, LSM3, LSM4, LSM5, LSM6, LSM7, LSM8, LSP1, LSR, LSS, LST1, LTA, LTA4H, LTAP1, LTB, LTB4R, LTB4R2, LTBP1, LTBP2,
LTBP3, LTBP4, LTBR, LTC4S, LTF, LTK, LTN1, LTO1, LTV1, LUC7L, LUC7L2, LUC7L3, LURAP1, LURAP1L, LUZP1, LUZP2, LVRN, LXN, LY6E, LY6G5B, LY6G5C, LY6H, LY6K, LY75, LY9,
LY96, LYAR, LYL1, LYLDT1, LYN, LYNX1, LYPD1, LYPD3, LYPD5, LYPD6, LYPLA1, LYPLA2, LYPLAL1, LYRM1, LYRM2, LYRM4, LYRM7, LYRM9, LYSET, LYSMD1, LYSMD2, LYSMD3, LYSMD4, LYST, LYZ,
LYZL2, LZIC, LZTFL1, LZTR1, LZTS1, LZTS2, LZTS3, M1AP, M6PR, MAB21L4, MACF1, MACIR, MACO1, MACROD1, MACROD2, MACROH2A1, MACROH2A2, MAD1L1, MAD2L1, MAD2L1BP, MAD2L2, MADCAM1, MADD, MAEA, MAF,
MAF1, MAFA, MAFB, MAFF, MAFG, MAFK, MAGED1, MAGEF1, MAGEH1, MAGI1, MAGI2, MAGI3, MAGIX, MAGOH, MAGOHB, MAGT1, MAIP1, MAJIN, MAK, MAK16, MAL, MAL2, MALL, MALRD1, MALSU1,
MALT1, MAMDC4, MAML1, MAML2, MAML3, MAMLD1, MAMSTR, MAN1A1, MAN1A2, MAN1B1, MAN1C1, MAN2A1, MAN2A2, MAN2B1, MAN2B2, MAN2C1, MANBA, MANBAL, MANEA, MANEAL, MANF, MANSC1, MANSC4, MAOA, MAP10,
MAP1A, MAP1LC3A, MAP1LC3B, MAP1LC3B2, MAP1S, MAP2, MAP2K1, MAP2K2, MAP2K3, MAP2K4, MAP2K5, MAP2K6, MAP2K7, MAP3K1, MAP3K10, MAP3K11, MAP3K12, MAP3K13, MAP3K14, MAP3K2, MAP3K20, MAP3K21, MAP3K3, MAP3K4, MAP3K5,
MAP3K6, MAP3K7, MAP3K7CL, MAP3K8, MAP3K9, MAP4, MAP4K1, MAP4K2, MAP4K3, MAP4K4, MAP4K5, MAP6, MAP6D1, MAP7, MAP7D1, MAP7D3, MAP9, MAPDA, MAPK1, MAPK10, MAPK11, MAPK12, MAPK13, MAPK14, MAPK15,
MAPK1IP1L, MAPK3, MAPK4, MAPK6, MAPK7, MAPK8, MAPK8IP1, MAPK8IP2, MAPK8IP3, MAPK9, MAPKAP1, MAPKAPK2, MAPKAPK3, MAPKAPK5, MAPKBP1, MAPRE1, MAPRE2, MAPRE3, MAPT, MARCHF1, MARCHF10, MARCHF2, MARCHF3, MARCHF4, MARCHF5,
MARCHF6, MARCHF7, MARCHF8, MARCHF9, MARCKS, MARF1, MARK1, MARK2, MARK3, MARK4, MARS1, MARS2, MARVELD1, MARVELD2, MASP1, MASP2, MAST1, MAST2, MAST3, MAST4, MASTL, MAT2A, MAT2B, MATCAP1, MATCAP2,
MATK, MATN1, MATN2, MATN3, MATR3, MAU2, MAVS, MAX, MAZ, MBD1, MBD2, MBD3, MBD3L1, MBD4, MBD5, MBD6, MBIP, MBLAC1, MBLAC2, MBNL1, MBNL2, MBNL3, MBOAT1, MBOAT2, MBOAT7,
MBP, MBTD1, MBTPS1, MBTPS2, MC1R, MC3R, MC4R, MC5R, MCAM, MCAT, MCC, MCCC1, MCCC2, MCEE, MCEMP1, MCF2L, MCF2L2, MCFD2, MCHR1, MCIDAS, MCL1, MCM10, MCM2, MCM3, MCM3AP,
MCM4, MCM5, MCM6, MCM7, MCM8, MCM9, MCMBP, MCMDC2, MCOLN1, MCOLN2, MCOLN3, MCPH1, MCRIP1, MCRIP2, MCRS1, MCTP1, MCTP2, MCTS1, MCU, MCUB, MCUR1, MDC1, MDFI, MDFIC, MDGA1,
MDH1, MDH1B, MDH2, MDK, MDM2, MDM4, MDN1, MDP1, ME1, ME2, ME3, MEA1, MEAF6, MEAK7, MECOM, MECP2, MECR, MED1, MED10, MED11, MED12, MED12L, MED13, MED13L, MED14,
MED15, MED16, MED17, MED18, MED19, MED20, MED21, MED22, MED23, MED24, MED25, MED26, MED27, MED28, MED29, MED30, MED31, MED4, MED6, MED7, MED8, MED9, MEF2A, MEF2B, MEF2C,
MEF2D, MEFV, MEGF11, MEGF6, MEGF8, MEGF9, MEI1, MEIG1, MEIKIN, MEIOB, MEIOC, MEIS1, MEIS2, MEIS3, MELK, MELTF, MEMO1, MEN1, MEOX1, MEPCE, MERTK, MESD, MESP1, MEST, MET,
METAP1, METAP1D, METAP2, METRN, METRNL, METTL1, METTL13, METTL14, METTL15, METTL16, METTL17, METTL18, METTL21A, METTL22, METTL23, METTL24, METTL25, METTL25B, METTL26, METTL27, METTL2A, METTL2B, METTL3, METTL4, METTL5,
METTL6, METTL8, METTL9, MEX3A, MEX3B, MEX3C, MEX3D, MFAP1, MFAP2, MFAP3, MFAP3L, MFAP4, MFF, MFGE8, MFHAS1, MFN1, MFN2, MFNG, MFSD1, MFSD11, MFSD12, MFSD2A, MFSD2B, MFSD6, MFSD8,
MGA, MGAM, MGARP, MGAT1, MGAT2, MGAT3, MGAT4A, MGAT4B, MGAT4D, MGAT5, MGAT5B, MGLL, MGME1, MGMT, MGP, MGRN1, MGST1, MGST3, MIA2, MIA3, MIB1, MIB2, MICAL1, MICAL2, MICAL3,
MICALL1, MICALL2, MICB, MICOS10, MICOS10-NBL1, MICOS13, MICU1, MICU2, MICU3, MID1, MID2, MIDEAS, MIDN, MIEF1, MIEF2, MIEN1, MIER1, MIER2, MIER3, MIF, MIF4GD, MIGA1, MIGA2, MIIP, MIMS1,
MIMS2, MINAR1, MINDY1, MINDY2, MINDY3, MINDY4, MINK1, MINPP1, MIOS, MIOX, MIP, MIPEP, MIPOL1, MIR1915HG, MIR9-1HG, MIS12, MIS18A, MIS18BP1, MISFA, MISO1, MISP3, MITD1, MIX23, MKI67, MKKS,
MKLN1, MKNK1, MKNK2, MKRN1, MKRN2, MKS1, MKX, MLC1, MLEC, MLF1, MLF2, MLH1, MLH3, MLKL, MLLT1, MLLT10, MLLT11, MLLT3, MLLT6, MLPH, MLST8, MLX, MLXIP, MLXIPL, MLYCD,
MMAA, MMAB, MMACHC, MMADHC, MMD, MMP11, MMP15, MMP16, MMP17, MMP2, MMP20, MMP23B, MMP24, MMP24OS, MMP25, MMP26, MMP28, MMP3, MMRN1, MMRN2, MMS19, MMS22L, MMUT, MN1, MNAT1,
MND1, MNDA, MNMIP1, MNS1, MNT, MNX1, MOAP1, MOB1A, MOB1B, MOB3A, MOB3B, MOB3C, MOB4, MOCOS, MOCS2, MOCS3, MOGAT1, MOGS, MOK, MON1A, MON1B, MON2, MORC2, MORC3, MORC4,
MORF4L1, MORF4L2, MORN1, MORN2, MORN3, MORN4, MORN5, MOSMO, MOSPD1, MOSPD2, MOSPD3, MOV10, MOV10L1, MPC1, MPC2, MPDU1, MPG, MPHOSPH10, MPHOSPH6, MPHOSPH8, MPHOSPH9, MPI, MPLKIP, MPND, MPP1,
MPP2, MPP3, MPP7, MPPE1, MPPED2, MPRIP, MPST, MPV17, MPV17L2, MPZL1, MPZL2, MPZL3, MR1, MRAP, MRAS, MRC2, MRE11, MRFAP1, MRFAP1L1, MRGBP, MRGPRF, MRGPRX1, MRGPRX2, MRI1, MRM1,
MRM2, MRM3, MRNIP, MRO, MROH1, MROH5, MROH6, MROH8, MRPL1, MRPL10, MRPL11, MRPL12, MRPL13, MRPL14, MRPL15, MRPL16, MRPL17, MRPL18, MRPL19, MRPL2, MRPL20, MRPL21, MRPL22, MRPL24, MRPL27,
MRPL28, MRPL3, MRPL30, MRPL32, MRPL33, MRPL34, MRPL35, MRPL36, MRPL37, MRPL38, MRPL39, MRPL4, MRPL40, MRPL42, MRPL43, MRPL44, MRPL45, MRPL46, MRPL47, MRPL48, MRPL49, MRPL50, MRPL51, MRPL52, MRPL53

Transcription factor: STAT5B (signal transducer and activator of transcription 5B)
